GO term: amylase activity
Species: Danio rerio
Database: Gene Ontology annotations
Description: Catalysis of the hydrolysis of amylose or an amylose derivative.
Identifier: GO:0016160
Parent terms: is a hydrolase activity, hydrolyzing O-glycosyl compounds
Child terms with annotated genes: alpha-amylase activity (1)
Aspect: molecular function
Evidence codes: IEA electronic annotation

Genes annotated directly (1):
- amy2al1 (amylase alpha 2A-like 1): enables, IEA
